Organism: Mus musculus
Source: miEAA, miRBase Seed family mature

microRNAs (1):
mmu-miR-12187-5p

microRNA set: AAGGGGA
